tRNA aminoacylation for protein translation
Rattus norvegicus, Gene Ontology annotations

The synthesis of aminoacyl tRNA by the formation of an ester bond between the 3'-hydroxyl group of the most 3' adenosine of the tRNA and the alpha carboxylic acid group of an amino acid, to be used in ribosome-mediated polypeptide synthesis.

Identifier: GO:0006418
Parent terms: is a tRNA aminoacylation; part of translation
Child terms with annotated genes: alanyl-tRNA aminoacylation (3); arginyl-tRNA aminoacylation (3); asparaginyl-tRNA aminoacylation (3); aspartyl-tRNA aminoacylation (2); cysteinyl-tRNA aminoacylation (2); glutamyl-tRNA aminoacylation (3); glutaminyl-tRNA aminoacylation (2); glycyl-tRNA aminoacylation (1); histidyl-tRNA aminoacylation (4); isoleucyl-tRNA aminoacylation (2); leucyl-tRNA aminoacylation (2); lysyl-tRNA aminoacylation (1); methionyl-tRNA aminoacylation (2); phenylalanyl-tRNA aminoacylation (5); prolyl-tRNA aminoacylation (2); seryl-tRNA aminoacylation (2); threonyl-tRNA aminoacylation (3); tryptophanyl-tRNA aminoacylation (2); tyrosyl-tRNA aminoacylation (2); valyl-tRNA aminoacylation (2); tRNA aminoacylation for mitochondrial protein translation (5)
Aspect: biological process
Evidence codes: IEA electronic annotation; ISO sequence orthology; ISS sequence or structural similarity

Genes annotated directly (1):
- Gars1 (glycyl-tRNA synthetase 1): involved in, IEA; ISS; ISO

Genes annotated directly: involved in, IEA (36):
- Cars1 (cysteinyl-tRNA synthetase 1)
- Cars2 (cysteinyl-tRNA synthetase 2, mitochondrial)
- Dalrd3 (DALR anticodon binding domain containing 3)
- Dars1 (aspartyl-tRNA synthetase 1)
- Dars2 (aspartyl-tRNA synthetase 2 (mitochondrial))
- Ears2l1 (glutamyl-tRNA synthetase 2-like 1)
- ENSRNOG00000064147
- Eprs1 (glutamyl-prolyl-tRNA synthetase 1)
- Gga2 (golgi associated, gamma adaptin ear containing, ARF binding protein 2)
- Hars1 (histidyl-tRNA synthetase 1)
- Hars2 (histidyl-tRNA synthetase 2, mitochondrial)
- Iars1 (isoleucyl-tRNA synthetase 1)
- Iars2 (isoleucyl-tRNA synthetase 2, mitochondrial)
- Kars1 (lysyl-tRNA synthetase 1)
- Lars1 (leucyl-tRNA synthetase 1)
- Lars2 (leucyl-tRNA synthetase 2, mitochondrial)
- Mars1 (methionyl-tRNA synthetase 1)
- Mars2 (methionyl-tRNA synthetase 2, mitochondrial)
- Nars1 (asparaginyl-tRNA synthetase 1)
- Nars2 (asparaginyl-tRNA synthetase 2, mitochondrial)
- Pars2 (prolyl-tRNA synthetase 2, mitochondrial)
- Qars1 (glutaminyl-tRNA synthetase 1)
- Rars1 (arginyl-tRNA synthetase 1)
- Rars2 (arginyl-tRNA synthetase 2, mitochondrial)
- Sars1 (seryl-tRNA synthetase 1)
- Sars2 (seryl-tRNA synthetase 2, mitochondrial)
- Tars1 (threonyl-tRNA synthetase 1)
- Tars2 (threonyl-tRNA synthetase 2, mitochondrial)
- Tars3 (threonyl-tRNA synthetase 3)
- Vars1 (valyl-tRNA synthetase 1)
- Vars2 (valyl-tRNA synthetase 2, mitochondrial)
- Wars1 (tryptophanyl-tRNA synthetase 1)
- Wars2 (tryptophanyl tRNA synthetase 2 (mitochondrial))
- Yars1 (tyrosyl-tRNA synthetase 1)
- Yars2 (tyrosyl-tRNA synthetase 2)
- Zmat2 (zinc finger, matrin type 2)

Further genes annotated to more specific terms (8):
Aars1, Aars2, Aarsd1, Fars2, Farsa, Farsb, Lrrc47, Syce2
